# sodium-dependent organic anion transport

Organism: Rattus norvegicus
Source: Gene Ontology annotations
Aspect: biological process
Evidence codes: IDA direct assay

The directed, sodium-dependent, movement of organic anions into, out of or within a cell, or between cells, by means of some agent such as a transporter or pore.

Genes annotated directly (1):
- Slc10a6 (solute carrier family 10 member 6): involved in, IDA PMID:15020217

Identifier: GO:0043251
Parent terms: is a transmembrane transport
